Organism: Homo sapiens
Source: ChEA3 tissue library, all tissues
Content: genes co-expressed with the factor in samples of this tissue

Co-expressed genes (300):
PRRC2A, KHSRP, ATXN2L, PRRC2B, ZC3H7B, GNB1, SBF1, GANAB, BAG6, FBXL19, ATXN7L3, ATN1, UBA1, TNPO2, ILF3, CARM1, EEF2, UPF1, FADS2, CCAR2, SCAF1, TRIM28, LSS, KDM5C, HNRNPUL1,
TAOK2, SRRM2, U2AF2, HCFC1, PRPF19, FAM168B, SYNGAP1, MEGF8, INTS1, PRR12, PTBP1, TRAF7, TCF3, AP3D1, MINK1, PRPF8, CIC, HNRNPL, PTPN23, KLC2, NACC1, SMARCD1, SYMPK, HNRNPUL2, SPTAN1,
HTT, PTPA, CHERP, HIRA, SEPTIN9, BTBD2, GCN1, SMG5, REPIN1, AP2B1, CALM3, NFE2L1, STRN4, PLCG1, PRKCSH, CHD4, CLSTN3, MLLT1, NLGN2, EIF4G1, POM121, RUSF1, INCENP, CDC42BPB, ANKRD52,
NOP9, MTA1, SF1, RAI1, MOGS, GTF3C1, MAZ, LONP1, ARF3, GDI1, PCNX3, ACIN1, PBX2, NCOR2, VARS1, SNRNP200, CLUH, TAF15, LMNB2, DVL3, ERF, NELFB, AARS1, TMEM63B, YWHAG,
HYOU1, PTPRS, SEC16A, RAVER1, USP5, DYNLL2, MAPK8IP3, SLC25A23, FSCN1, TTYH3, ABL1, CDK16, PTMS, ATP1A1, PPP6R1, SCRIB, PIP5K1C, FUS, SPINDOC, ADGRL1, PHRF1, SUPT6H, GIT1, LARP1, PI4KA,
PPFIA3, BSG, REXO1, DCAF15, DOT1L, DCTN1, KIF1A, CPSF1, POLR2A, RNF187, TRRAP, DAB2IP, CNOT3, BLTP2, SF3A2, VAV2, SRCAP, ZBTB12, USP19, SLC39A7, B4GALNT4, ANAPC2, CPSF7, LLGL1, DAG1,
NUMA1, APP, NEURL4, PSMD3, SPTBN2, ARHGAP35, GLYR1, ACAP3, RP11-958N24.1, HUWE1, UBTF, MTSS2, PLXNA1, ZMIZ2, NUP210, TMEM259, SNRNP70, LSM14B, INPPL1, DGCR2, FBXO41, AKT1, PKD1P1, FASN, LDB1,
SUPT5H, SIN3B, WDR6, TBC1D9B, DHCR7, CAD, PLXNB2, EIF4H, DLG4, HS6ST1, PKD1, PFKL, AKAP8L, ATP13A2, HNRNPA3, CLIP2, SND1, XAB2, DNM2, HNRNPUL2-BSCL2, CLPTM1, GGT7, LMTK3, CELSR2, CMTR1,
RANGAP1, GSK3A, LMNB1, LENG8, SMARCA4, DNAJB2, SMPD4, SKI, FAM168A, WIZ, NOMO1, GATAD2A, PDZD4, CABIN1, MVD, UBR4, TRAF4, DDB1, RCC2, CNOT12, SEC61A1, SLC4A2, MTCL2, GTF2I, HDGF,
BRSK1, SZRD1, UBQLN4, GNB2, NISCH, TTLL12, CHD3, MPRIP, MAP4, SELENON, KIFC1, DNAJC5, LRP5, ADGRB2, ARHGAP33, GBF1, BAZ2A, SCAP, IGSF8, POLRMT, RAB35, CEP170B, RAD23B, CIZ1, APH1A,
TCF20, TBCD, DAZAP1, GPR107, ATP2A2, CSNK1G2, PRAG1, ZMYM3, TM9SF4, GNL1, RAPGEF1, PIK3R2, CSNK1E, MGAT4B, WDR82, ATP1A3, HDLBP, ARFGAP1, PODXL2, SDF4, TLE5, SENP3, ABCA2, EIF3C, KMT2B,
EIF3B, EP400, ZNF865, GTPBP1, TMEM94, SSRP1, ADD1, RALGDS, SUGP2, KLF16, DLST, PNPLA6, CACNG7, SLC7A1, MYBBP1A, ACACA, ILRUN, PKM, HNRNPA0, ZNF768, KCNC3, DYNC1H1, PEX5, TKT, ENTPD6

Transcription factor: SREBF2 (sterol regulatory element binding transcription factor 2)
